HMDB Metabolites of Enzymes
Organism: Homo sapiens
Source: Harmonizome
Biomolecular interactions between metabolites and proteins, such as processing enzymes, curated from literature

## Chitin
An aminoglycan consisting of beta-(1->4)-linked N-acetyl-D-glucosamine residues. (Chemical Entities of Biological Interest Ontology, CHEBI_17029)
Genes: CHIA, CHIT1, NAGK

## Vitamin K1
Genes: BGLAP, GGCX, NQO1, VKORC1

## Taurolithocholic acid 3-sulfate
Genes: SULT2A1

## Enol-phenylpyruvate
A hydroxy monocarboxylic acid anion that has formula C9H7O3. (Chemical Entities of Biological Interest Ontology, CHEBI_16815)
Genes: MIF

## 3a,7a,12a-Trihydroxy-5b-cholest-24-enoyl-CoA
Genes: ACOX2, HSD17B4

## Aniline
A primary arylamine in which an amino functional group is substituted for one of the benzene hydrogens. (Chemical Entities of Biological Interest Ontology, CHEBI_17296)
Genes: AADAC, NAT1, NAT2

## Metixene
A thioxanthene that has formula C20H23NS. (Chemical Entities of Biological Interest Ontology, CHEBI_51024)
Genes: CHRM1, CHRM2, CHRM3, CHRM4, CHRM5

## Azithromycin
A macrolide antibiotic useful for the treatment of bacterial infections. (Chemical Entities of Biological Interest Ontology, CHEBI_2955)
Genes: ABCB1, CYP2A6, CYP3A4

## LysoPE(18:0/0:0)
Genes: ENPP2

## CDP-DG(18:0/22:6(4Z,7Z,10Z,13Z,16Z,19Z))
Genes: CDIPT, CDS1, CDS2, PGS1

## Halofuginone
Genes: COL1A1, MMP2

## LysoPE(0:0/22:0)
Genes: ENPP2

## Diethylcarbamazine
Genes: ALOX5, BCHE, PTGS1

## (6Z,9Z,12Z,15Z,18Z,21Z)-3-Oxotetracosahexa-6,9,12,15,18,21-enoyl-CoA
Genes: ACAA1, HADHA

## Rescinnamine
Genes: ACE

## Ovalicin
Genes: METAP1, METAP2

## N-Arachidonoyl glycine
Biologically active derivative of anandamide (Chemical Entities of Biological Interest Ontology, CHEBI_58961)
Genes: GLYAT, GLYATL1, GLYATL2

## Argininosuccinic acid
Genes: ADSL, ASL, ASS1, CHPT1

## 2-(3-Carboxy-3-aminopropyl)-L-histidine
A 2-(3-amino-3-carboxypropyl)-L-histidine zwitterion obtained by transfer of a proton from the amino to the carboxy group of 2-[(3S)-3-amino-3-carboxypropyl]-L-histidine residue. (Chemical Entities of Biological Interest Ontology, CHEBI_73995)
Genes: DPH5

## Cholecalciferol
Genes: CYP2R1

## Trehalose
Genes: TREH

## Benzocaine
A benzoate ester having 4-aminobenzoic acid as the acid component and ethanol as the alcohol component. A surface anaesthetic, it is used to suppress the gag reflex, and as a lubricant and topical anaesthetic on the larynx, mouth, nasal cavity, respiratory tract, oesophagus, rectum, urinary tract, and vagina. (Chemical Entities of Biological Interest Ontology, CHEBI_116735)
Genes: SCN10A

## Furazolidone
Genes: MAOA, MAOB

## Piperazine
An azacycloalkane that consists of a six-membered ring containing two nitrogen atoms at opposite positions. (Chemical Entities of Biological Interest Ontology, CHEBI_28568)
Genes: CYP2D6, GABRB3

## Enoximone
Genes: PDE3A

## Pirbuterol
Genes: ADRB1, ADRB2

## Cyclandelate
Genes: CACNA2D1, CES1

## Mecamylamine
Genes: CHRNA2

## 3-Chloro-2-methylmaleylacetate
A halo fatty acid that has formula C7H7ClO5. (Chemical Entities of Biological Interest Ontology, CHEBI_81661)
Genes: CMBL

## Deoxycholic acid glycine conjugate
Genes: GLYAT, GLYATL1, GLYATL2, GLYATL3

